N-METHYLHISTAMINE
Homo sapiens, Probes & Drugs

Targets (6):
- ALDH1A1 (aldehyde dehydrogenase 1 family member A1): biochemical pActivity 4.4
- HRH3 (histamine receptor H3): agonist; biochemical pActivity 8.62; cellular pActivity 8.9
- HRH4 (histamine receptor H4): agonist; biochemical pActivity 7.0; cellular pActivity 6.3
- KMT2A (lysine methyltransferase 2A): biochemical pActivity 4.4
- MAPT (microtubule associated protein tau): biochemical pActivity 7.1
- MEN1 (menin 1): biochemical pActivity 4.4
